flash
Homo sapiens, Harmonizome dataset GeneRIF Biological Term Annotations

Set type: biological term
Association: gene-biological term associations from literature-supported statements describing functions of genes
Measurement: association by literature curation

Genes (15):
APP, CASP8AP2, SRRT, NPAT, POLR2A, PIAS1, TP73, COIL, MYB, GON4L, NCOA2, PTPN13, CASP8, ESR1, SUOX
